# Bile duct proliferation

Organism: Homo sapiens
Source: DisGeNET, all sources
Class: Disease or Syndrome

Score 0.1 to 0.3 (15):
- GPC1 (glypican 1)
- HSD17B4 (hydroxysteroid 17-beta dehydrogenase 4)
- ABCB4 (ATP binding cassette subfamily B member 4)
- PHKG2 (phosphorylase kinase catalytic subunit gamma 2)
- POLG (DNA polymerase gamma, catalytic subunit)
- FARSB (phenylalanyl-tRNA synthetase subunit beta)
- RPGRIP1L (RPGRIP1 like)
- NPHP3 (nephrocystin 3)
- TMEM216 (transmembrane protein 216)
- DCDC2 (doublecortin domain containing 2)
- MKS1 (MKS transition zone complex subunit 1)
- WDR35 (WD repeat domain 35)
- CC2D2A (coiled-coil and C2 domain containing 2A)
- CEP290 (centrosomal protein 290)
- TMEM67 (transmembrane protein 67)

Score below 0.1, mostly text-mined (15):
GPT TGFB1 ASPH CFTR CCN1 IL6 LDLR PKHD1 SPP1 TGFB2 TNF GDF15 RMC1 CD209 GPBAR1

UMLS: C0267818
